Organism: Homo sapiens
Source: GenCC gene-disease validity submissions

Genes (1):
- TSC2 (TSC complex subunit 2): strong (autosomal dominant, Genomics England PanelApp)

Disease: lymphangioleiomyomatosis
Identifier: MONDO:0011705
